# TOFA

Organism: Homo sapiens
Source: Probes & Drugs

Targets (6):
- ACACA (acetyl-CoA carboxylase alpha): inhibitor; biochemical pActivity 4.91
- ACACB (acetyl-CoA carboxylase beta): inhibitor; biochemical pActivity 4.91
- FTL (ferritin light chain): biochemical pActivity 4.95
- KMT2A (lysine methyltransferase 2A): biochemical pActivity 4.6
- MEN1 (menin 1): biochemical pActivity 4.6
- TDP1 (tyrosyl-DNA phosphodiesterase 1): biochemical pActivity 4.4
